18339860-Table1
Homo sapiens, Harmonizome dataset GeneSigDB Published Gene Signatures

Study: PMID:18339860
Link: http://genesigdb.org/genesigdb/signaturedetail.jsp?signatureId=18339860-Table1
Set type: PubMedID
Association: gene-PubMedID associations by PubMedID of publication reporting gene signature
Measurement: association by data aggregation

Genes (109):
- AGGF1 (angiogenic factor with G-patch and FHA domains 1)
- ANGPT1 (angiopoietin 1)
- ANXA1 (annexin A1)
- APC (APC regulator of Wnt signaling pathway)
- ARIH1 (ariadne RBR E3 ubiquitin protein ligase 1)
- BARD1 (BRCA1 associated RING domain 1)
- BDKRB2 (bradykinin receptor B2)
- BTG4 (BTG anti-proliferation factor 4)
- CALD1 (caldesmon 1)
- CAPZA2 (capping actin protein of muscle Z-line subunit alpha 2)
- CASP8AP2 (caspase 8 associated protein 2)
- CCNG1 (cyclin G1)
- CCNL1 (cyclin L1)
- CD2AP (CD2 associated protein)
- CDC27 (cell division cycle 27)
- CDK1 (cyclin dependent kinase 1)
- CDKN1C (cyclin dependent kinase inhibitor 1C)
- CHIT1 (chitinase 1)
- CLIC4 (CLIC family member 4)
- CNR2 (cannabinoid receptor 2)
- CSF2 (colony stimulating factor 2)
- CSNK1G3 (casein kinase 1 gamma 3)
- CUL5 (cullin 5)
- CYLD (CYLD lysine 63 deubiquitinase)
- DAPK2 (death associated protein kinase 2)
- DNTTIP2 (deoxynucleotidyltransferase terminal interacting protein 2)
- DST (dystonin)
- ECT2 (epithelial cell transforming 2)
- EGF (epidermal growth factor)
- EGFR (epidermal growth factor receptor)
- EMP1 (epithelial membrane protein 1)
- ENC1 (ectodermal-neural cortex 1)
- EPAS1 (endothelial PAS domain protein 1)
- EPHA3 (EPH receptor A3)
- EPS8 (EGFR pathway substrate 8, signaling adaptor)
- ERAP1 (endoplasmic reticulum aminopeptidase 1)
- ERBIN (erbb2 interacting protein)
- FAS (Fas cell surface death receptor)
- FGF13 (fibroblast growth factor 13)
- FN1 (fibronectin 1)
- GDI2 (GDP dissociation inhibitor 2)
- GNA13 (G protein subunit alpha 13)
- GPX5 (glutathione peroxidase 5)
- GSPT1 (G1 to S phase transition 1)
- H4C12 (H4 clustered histone 12)
- HIF1A (hypoxia inducible factor 1 subunit alpha)
- HIPK2 (homeodomain interacting protein kinase 2)
- HNRNPC (heterogeneous nuclear ribonucleoprotein C)
- HNRNPH1 (heterogeneous nuclear ribonucleoprotein H1)
- HSP90B1 (heat shock protein 90 beta family member 1)
- IFT57 (intraflagellar transport 57)
- IL13 (interleukin 13)
- IL19 (interleukin 19)
- INHBA (inhibin subunit beta A)
- IPO7 (importin 7)
- ITGA4 (integrin subunit alpha 4)
- ITGAV (integrin subunit alpha V)
- L3MBTL1 (L3MBTL histone methyl-lysine binding protein 1)
- LPAR1 (lysophosphatidic acid receptor 1)
- MACF1 (microtubule actin crosslinking factor 1)
- MET (MET proto-oncogene, receptor tyrosine kinase)
- MPHOSPH9 (M-phase phosphoprotein 9)
- MTSS1 (MTSS I-BAR domain containing 1)
- NAA15 (N-alpha-acetyltransferase 15, NatA auxiliary subunit)
- NBL1 (NBL1, DAN family BMP antagonist)
- NCOR1 (nuclear receptor corepressor 1)
- NGFR (nerve growth factor receptor)
- NPY (neuropeptide Y)
- NRP1 (neuropilin 1)
- NUMA1 (nuclear mitotic apparatus protein 1)
- OSMR (oncostatin M receptor)
- PAFAH1B1 (platelet activating factor acetylhydrolase 1b regulatory subunit 1)
- PDHA1 (pyruvate dehydrogenase E1 subunit alpha 1)
- PKN2 (protein kinase N2)
- PNN (pinin, desmosome associated protein)
- PRKACB (protein kinase cAMP-activated catalytic subunit beta)
- PRKD3 (protein kinase D3)
- PRSS16 (serine protease 16)
- PTEN (phosphatase and tensin homolog)
- PTP4A1 (protein tyrosine phosphatase 4A1)
- RAB6A (RAB6A, member RAS oncogene family)
- RASA1 (RAS p21 protein activator 1)
- RASSF3 (Ras association domain family member 3)
- RB1 (RB transcriptional corepressor 1)
- RBBP6 (RB binding protein 6, ubiquitin ligase)
- RBBP8 (RB binding protein 8, endonuclease)
- RBL1 (RB transcriptional corepressor like 1)
- RBL2 (RB transcriptional corepressor like 2)
- RFC1 (replication factor C subunit 1)
- RGS17 (regulator of G protein signaling 17)
- SEPTIN10 (septin 10)
- SMNDC1 (survival motor neuron domain containing 1)
- SMPD3 (sphingomyelin phosphodiesterase 3)
- SNX3 (sorting nexin 3)
- SOCS5 (suppressor of cytokine signaling 5)
- SRSF9 (serine and arginine rich splicing factor 9)
- STAG1 (STAG1 cohesin complex component)
- TACC1 (transforming acidic coiled-coil containing protein 1)
- TACSTD2 (tumor associated calcium signal transducer 2)
- TAGLN2 (transgelin 2)
- TDRD3 (tudor domain containing 3)
- TGFB2 (transforming growth factor beta 2)
- TNFRSF11B (TNF receptor superfamily member 11b)
- TRIM31 (tripartite motif containing 31)
- TTK (TTK protein kinase)
- TUSC3 (tumor suppressor candidate 3)
- USP16 (ubiquitin specific peptidase 16)
- WDR1 (WD repeat domain 1)
- WNT1 (Wnt family member 1)
